CLOCK (clock circadian regulator)
Homo sapiens, ChEA3 tissue library, retina

Content: genes co-expressed with the factor in samples of this tissue

Co-expressed genes (300):
SLAIN2, LIN54, VCPIP1, AKAP11, ZYG11B, PIK3CA, RASA2, RAPGEF2, CCDC186, FEM1C, MTMR9, SENP5, MAGI3, PRKAA2, UBR3, BLTP1, PHC3, NPAT, ARFGEF1, BOD1L1, SHOC2, UBR2, ANKRD17, DENND5B, PWWP2A,
ATP11B, NCOA1, CLASP1, ARHGEF12, PLEKHM3, PDZD8, JMJD1C, BRD10, LNPK, SETD2, GOLGB1, ASH1L, EPS15, DCUN1D1, TRIM23, DNAJC16, CCSER2, GDAP2, WDR17, FRY, TAF3, JAK2, CEP350, GOLGA4, USF3,
KAT6A, FGD4, HERPUD2, CBLL1, HIPK1, SMARCA2, BRAF, UPF2, ALMS1, NCOA2, NIN, RP11-1277A3.2, CUL3, DNM3, SIK3, PARG, ANK3, PHF3, ZRANB1, PTAR1, KMT2C, CPEB3, ASXL2, TRIM2, GCC2,
MDGA2, VSTM2A, PCM1, RC3H1, TACR1, MAP2, ZFYVE9, SEC24B, ZBTB20, TRIP11, CDC40, ZC3H6, ZNF252P, SAMD8, BMPR2, SUGT1, DDX6, AHI1, PGGT1B, GIGYF2, NHLRC2, XRN1, FNBP1P1, NEK4, STXBP5,
CNST, WDFY3, CSPP1, PPP6R3, PPP1R9A, KCNH7, MAP3K13, STRN3, MYO5A, ARID2, NKIRAS1, SGIP1, TMCC1, ST18, TCERG1L, CWF19L2, GPATCH11, CDS1, PIKFYVE, ARHGAP5, UNC13B, KPNA4, ACVR2A, SYT9, PIK3AP1,
ZNF33A, SYNE1, SCN8A, MTMR7, ARHGAP32, CDKL2, PSD3, KIF1B, RIC8B, CNOT6L, ANKRD26, KAT2B, MGAT4A, TRPC3, CAMK2D, LRTM2, RO60, KHDRBS3, RNF180, OXR1, EXOC6B, ELMOD1, MAGI2, SOCS4, PROX1,
PCLO, HYCC2, MYCBP2, FAM76A, CNTN4, CEP120, DENND1B, CASZ1, DOP1A, SBNO1, ZNF148, KIF2A, CAMTA1, ACSL3, KIF3A, PAIP2B, STX12, CD47, DMXL1, DCUN1D4, PELI2, DIRAS2, GUCY1B1, CASTOR2, POU2F1,
DNAJC27, PPFIA2, PRKACB, HECW2, ZNF883, SENP6, ERCC6L2, NEK1, RALGAPA1, RGPD8, VPS37A, CDK13, STAU2, HIPK2, KRAS, RALGAPA1P1, FIP1L1, LONRF2, CRB1, PPM1A, LRRC4C, POU6F1, PLCXD2, CILK1, MBNL2,
SCAF8, SLC8A1, CAMK1D, ESRRG, RAB3GAP2, ZBTB43, BAG4, TASOR, NR1I3, IKZF2, R3HCC1L, WBP4, CDK14, DPYSL2, PURB, ZNF483, BBS7, EPB41, DRD1, CCDC89, HMBOX1, DNAJC6, GABRG1, FGF14, TACR3,
STAM2, PDCL, ANKS1B, FRG1HP, TBCCD1, PEX5L, DPY19L2P2, KLHL8, ZNF398, RYR2, MPP7, TULP4, KCNA4, HCFC2, AFTPH, TOMM70, HPCAL4, PREX2, ZNF654, FYCO1, MARCHF3, MEGF10, DOK6, CHD9, THAP5,
ZNF354C, KIAA0232, OLFM3, H2AZ2, BDP1, RP11-4K3__A.3, FHIP1A, TOGARAM1, GLMN, MTUS1, WAC, CAMK2B, ADCY8, SP4, LRRIQ1, LRRK2, GAD2, ASAH2, SLC35E1P1, AMPH, APPL1, GAD1, RAB11FIP2, PCDHB4, APLF,
SLC24A2, PLCG2, SCAF11, TMPPE, IPMK, RASAL2, AMIGO1, MARCHF1, CREBRF, CHST1, NTRK2, SEMA3E, RANBP9, ATXN1, SIK2, EPHB6, TP53BP2, ZNF510, ATP6V1B2, CCDC85A, SLC1A4, NFIA, CFAP43, PDHX, RORA
